Organism: Homo sapiens
Source: miEAA, GO Annotations indirect mature

microRNAs (59):
- hsa-miR-190a-3p
- hsa-miR-15a-5p
- hsa-miR-4643
- hsa-miR-195-5p
- hsa-miR-6817-3p
- hsa-miR-92a-3p
- hsa-miR-7977
- hsa-miR-500b-3p
- hsa-miR-15b-5p
- hsa-miR-1228-3p
- hsa-miR-6802-3p
- hsa-miR-4768-5p
- hsa-miR-4733-5p
- hsa-miR-4427
- hsa-miR-4700-3p
- hsa-miR-6824-5p
- hsa-miR-383-3p
- hsa-miR-513a-3p
- hsa-miR-103a-3p
- hsa-miR-412-3p
- hsa-miR-3121-3p
- hsa-miR-513c-3p
- hsa-miR-4277
- hsa-miR-4746-3p
- hsa-miR-188-3p
- hsa-miR-5692a
- hsa-miR-378a-5p
- hsa-miR-3074-5p
- hsa-miR-4789-3p
- hsa-miR-7110-3p
- hsa-miR-6833-3p
- hsa-miR-548c-3p
- hsa-miR-6809-3p
- hsa-miR-6783-5p
- hsa-miR-6515-3p
- hsa-miR-4466
- hsa-miR-1236-3p
- hsa-miR-675-5p
- hsa-miR-6727-5p
- hsa-miR-4789-5p
- hsa-miR-375-3p
- hsa-miR-3140-5p
- hsa-miR-3606-3p
- hsa-miR-205-5p
- hsa-miR-6837-3p
- hsa-miR-466
- hsa-miR-1912-3p
- hsa-miR-7152-5p
- hsa-miR-101-5p
- hsa-miR-4704-5p
- hsa-miR-584-3p
- hsa-miR-6873-3p
- hsa-miR-1295b-5p
- hsa-miR-16-5p
- hsa-miR-5584-5p
- hsa-miR-342-3p
- hsa-miR-1200
- hsa-let-7b-5p
- hsa-miR-6754-3p

microRNA set: phosphatidylinositol-4,5-bisphosphate 4-phosphatase activity (GO:0034597)
